Organism: Homo sapiens
Source: Harmonizome dataset GO Biological Process Annotations 2025
Set type: biological process
Association: gene-biological process associations from curated gene annotations
Measurement: association by literature curation

Genes (7):
- KRTAP11-1 (keratin associated protein 11-1)
- PHYH (phytanoyl-CoA 2-hydroxylase)
- HACL2 (2-hydroxyacyl-CoA lyase 2)
- HAO1 (hydroxyacid oxidase 1)
- SLC25A17 (solute carrier family 25 member 17)
- PEX13 (peroxisomal biogenesis factor 13)
- SLC27A2 (solute carrier family 27 member 2)

Set: fatty acid alpha-oxidation
A metabolic pathway by which 3-methyl branched fatty acids are degraded. These compounds are not degraded by the normal peroxisomal beta-oxidation pathway, because the 3-methyl blocks the dehydrogenation of the hydroxyl group by hydroxyacyl-CoA dehydrogenase. The 3-methyl branched fatty acid is converted in several steps to pristenic acid, which can then feed into the beta-oxidative pathway. (Gene Ontology, GO_0001561)
Link: http://amigo.geneontology.org/amigo/term/GO:0001561
